Organism: Homo sapiens
Source: Rat Genome Database Pathway Ontology annotations
Evidence codes: EXP inferred from experiment

Genes annotated directly: EXP from SMPDB (5):
- AGPAT1 (1-acylglycerol-3-phosphate O-acyltransferase 1)
- AGPS (alkylglycerone phosphate synthase)
- CEPT1 (choline/ethanolamine phosphotransferase 1)
- GNPAT (glyceronephosphate O-acyltransferase)
- PLPP1 (phospholipid phosphatase 1)

Pathway: plasmalogen biosynthetic pathway
Those metabolic reactions involved in the synthesis of plasmalogen.
Identifier: PW:0001877
Parent terms: is a plasmalogen metabolic pathway
